Organism: Drosophila melanogaster
Source: Alliance of Genome Resources curated wild-type expression

Genes expressed here (1):
- acj6 (abnormal chemosensory jump 6): (adult stage, in situ reporter) PMID:20808769

Structure: adult antennal lobe projection neuron VM3 adPN
Adult uniglomerular antennal lobe projection neuron from the ad neuroblast lineage (embryonic born) with dendrites that mainly innervate antennal lobe glomerulus VM3. Neurons of this class are born during the 17th and 19th divisions of the neuroblast ALad1 during embryogenesis (Yu et al., 2010). There are two of these per hemisphere, they fasciculate with the medial antennal lobe tract and they are cholinergic (Bates et al., 2020).
Identifier: FBbt:00100481
Synonyms: VM3 adPN; VM3_adPN
Parent terms: is a persistent antennal lobe projection neuron; is a adult olfactory projection neuron; is a antennal lobe projection neuron to mushroom body; is a adult antennal lobe projection neuron to lateral horn; is a adult cholinergic neuron; is a adult uniglomerular antennal lobe projection neuron adPN
